GO term: adenosine 5'-monophosphoramidase activity
Species: Sus scrofa
Database: Gene Ontology annotations
Description: Catalysis of the reaction: adenosine 5'-monophosphoramidate + H2O = AMP + NH4+. Other substrates include AMP-morpholidate, AMP-N-alanine methyl ester and AMP-alpha-acetyl lysine methyl ester.
Identifier: GO:0043530
Synonyms: adenosine 5' monophosphoramidase activity; adenosine 5'-monophosphoramidate hydrolase activity
Parent terms: is a hydrolase activity, acting on carbon-nitrogen (but not peptide) bonds, in linear amides
Aspect: molecular function
Evidence codes: IEA electronic annotation

Genes annotated directly (2):
- HINT1 (histidine triad nucleotide binding protein 1): enables, IEA
- HINT3 (histidine triad nucleotide binding protein 3): enables, IEA
